Organism: Homo sapiens
Source: ChEA3 tissue library, muscle
Content: genes co-expressed with the factor in samples of this tissue

Co-expressed genes (300):
CPLX3, RNASE2, RP5-937E21.8, CTD-2285G11.1, CYP4F2, LMAN1L, AC025263.3, GLUD1P6, REG3A, PPP1R2P1, CYP4A26P, CEACAM20, SIGLEC22P, FAM25A, CLEC20A, DEFB109B, GS1-600G8.4, RP11-586K12.13, ENPP7P3, RP11-403I13.4, RP11-322N21.2, MS4A15, RP11-343C2.7, TMEM247, FAM25BP,
RP11-1223D19.2, RP11-433C9.3, SAA2-SAA4, RP3-465N24.5, UOX, PDZK1P1, WHR1B, RP11-343C2.9, AC144568.4, AC004381.8, IGHE, MRPL35P3, OR7E101P, OOSP1, RP11-848G14.2, OR5H5P, C3orf85, GIMD1, ANTXRL, TDH, RP11-15B24.3, AC090958.5, RP11-402G3.5, RNF186, RNASE7,
PFN1P3, ANTXRLP1, RP11-73B2.6, C11orf97, ANKRD62P1, KRTAP5-2, SFTA2, CTD-2313N18.7, TRIM26BP, RP11-697N18.3, HSD3B1, RP4-614O4.11, MIPEPP3, XX-FW81066F1.2, PRSS51, HSFY2, DEFB109D, RP11-55J15.2, AC005779.2, SMURF2P1, DEFB131A, PSPC1P1, HCG22, RP11-23J9.7, RP11-77K12.5,
MUC22, TCL1B, PKD1L3, XXBAC-BPG32J3.20, RP11-382B18.5, YTHDF3, CSPG4P5, AC003958.1, KRT41P, PRSS2, PGBD4P3, RP11-69H7.2, VPS11, RNY4P13, OR4N2, AL365273.1, RAB40AL, GJB4, CTD-2547E10.6, RP11-84A14.6, NME2P1, ACMSD, IMPA1P1, ESRRAP2, RP11-262H14.11,
RP11-403I13.9, RP11-508N22.9, RP11-505K9.4, CTC-479C5.6, PIK3R6, RP11-131M6.1, SRD5A2, FAM187B2P, SIGLEC6, MT1X, CTD-2666L21.1, RP11-294C11.9, MGAM2, IFITM4P, AC007389.1, RP11-369J21.13, RP11-141C7.5, CCDC196, RP11-106M3.2, ENPP7P4, RP11-322E11.6, PFN1P4, RP11-885B4.2, SPTLC1P1, RP11-1223D19.1,
ATXN3L, GRAMD4P2, RNF2P1, CSPG4P3Y, AC009120.3, RP11-81A22.5, RP11-1221G12.2, CSPG4P4Y, GS1-259H13.13, ALPP, RP11-346J10.2, SMIM2, GOLGA8M, RP11-96L14.7, PPP1R2, ATE1OSP, RP11-213G2.1, RNASE3, RP11-403P17.5, RP11-204M4.2, PPP1R2P6, PARP4P3, OR5BK1P, CHST4, SNX18P26,
ULK4P2, BP-2171C21.2, NBPF5P, CYP2G1P, ZBTB45P1, SULT1A3, CD99P1, SPDYE18, RP11-248C1.3, LINC00674, HLA-DRB6, RP11-844P9.2, RP11-795F19.5, RP11-402G3.3, CYP4F25P, TEX21P, RP11-303G3.6, CALHM6, PPP1R2P2, RP11-475I24.9, SNX18P2, FAM74A3, RP11-335G20.7, AC018804.6, RPSAP41,
FCGR1A, AC092835.2, RP11-50E11.2, ACSM4, RP11-529I21.2, RP11-119D9.4, C3orf86P, SCAMP1, HCG27, RP11-763B22.3, RP11-145E5.5, RP11-553K23.2, RP11-192N10.2, RPS21P4, UBE2Q2P6, RP11-166N6.3, RP13-644M16.4, H3P4, OR5BT1P, RP11-236F9.2, PGA4, RP11-392E22.5, CELF6, KRT18P12, AC243587.1,
HMGN2P5, ZFP92, NUPR2, AC010547.9, LILRA3, AGAP13P, TMED6, RP11-104G3.2, GPR79P, UBE2Q2P16, ABCB1, LINC00431, RP11-440I14.4, ACR, OR6E1P, TPTE2P3, RP11-407P15.1, OR4A40P, TMEM61, EEF1DP2, SEPTIN14P19, RP11-23J9.6, TMEM139, RP11-206L10.8, LA16C-306E5.2,
RP11-741G21.1, RP11-672F9.1, DPPA2P4, SPINK7, AC016582.2, RP11-746M1.8, AGAP10P, TRGV3, TRDC, XXBAC-BPG181B23.6, RAB44, LMO7DN, CEP164P1, NOL12, CTC-295J13.3, STRIP1, FAM91A3P, PGA5, C20orf204, RP11-474N8.9, NKX6-2, KCNE2, RP11-157L3.6, RP11-495P10.10, ENDOU,
GLUD1P3, RP11-466P24.5, AC131097.4, TMEM238L, MICE, KIZ, HMGN2P27, ABHD16A, AC090774.2, UGT2B7, MISFA, RP11-536P16.4, OR2A1, RP11-119F19.4, RP11-536C10.20, RHOXF1P1, DEFB109A, RP11-274B21.13, HLA-J, AC073135.8, CICP6, RP11-686G8.1, HMGN2P20, E2F4, GJA9,
PLGLB2, NPM1P23, KIF28P, ZNF550, RP11-551L14.8, CTC-459F4.6, AC000095.12, PAIP2, RP11-193F5.4, AP002884.2, CHRM1, TRGV4, MOXD2P, RP11-605P22.1, AP005242.1, RP11-402P6.9, ZP3RP, RP11-630H24.4, TP53TG3D, ACKR5, RP11-113K21.3, ALPI, DUXAP8, OR8T1P, AC027682.1

Transcription factor: NR2E3 (nuclear receptor subfamily 2 group E member 3)
